RCN1 (Homo sapiens): relations recorded in MSigDB transcription factor motif sets

RCN1 has its expression controlled by AR; HNF1A; LEF1; NR3C1; PGR; SOX5; SOX9; SRY.